GO term: response to reactive oxygen species
Species: Homo sapiens
Database: Gene Ontology annotations
Description: Any process that results in a change in state or activity of a cell or an organism (in terms of movement, secretion, enzyme production, gene expression, etc.) as a result of a reactive oxygen species stimulus. Reactive oxygen species include singlet oxygen, superoxide, and oxygen free radicals.
Identifier: GO:0000302
Synonyms: response to active oxygen species; response to AOS; response to reactive oxidative species; response to reactive oxygen intermediate; response to ROI; response to ROS
Parent terms: is a response to oxidative stress; is a response to oxygen-containing compound
Child terms with annotated genes: response to singlet oxygen (1); response to oxygen radical (18); response to ozone (4); cellular response to reactive oxygen species (116); response to hydrogen peroxide (82)
Aspect: biological process
Evidence codes: IBA biological aspect of ancestor; IDA direct assay; IEA electronic annotation; IMP mutant phenotype; ISS sequence or structural similarity; NAS non-traceable author statement

Genes annotated directly (16):
- APOD (apolipoprotein D): involved in, IDA PMID:18419796; IBA; IEA
- APOE (apolipoprotein E): involved in, NAS PMID:11743999
- CAT (catalase): involved in, IMP PMID:16644728; IEA
- COA8 (cytochrome c oxidase assembly factor 8): involved in, IDA PMID:30552096
- FOXP3 (forkhead box P3): involved in, ISS; IEA
- GSTP1 (glutathione S-transferase pi 1): involved in, ISS
- HIF1A (hypoxia inducible factor 1 subunit alpha): involved in, IDA PMID:32697943
- HYAL1 (hyaluronidase 1): involved in, IDA (occurs in bronchial epithelial cell) PMID:20554532
- HYAL2 (hyaluronidase 2): involved in, IDA (occurs in bronchial epithelial cell) PMID:20554532
- PJVK (pejvakin): involved in, ISS; IEA
- PLK3 (polo like kinase 3): involved in, IDA PMID:11447225
- PRKCA (protein kinase C alpha): involved in, IEA
- PRNP (prion protein (Kanno blood group)): involved in, IEA
- PTPRN (protein tyrosine phosphatase receptor type N): involved in, IDA PMID:18048354
- RLIG1 (RNA 5'-phosphate and 3'-OH ligase 1): involved in, IMP PMID:36792600; IEA
- S100A7 (S100 calcium binding protein A7): involved in, IDA PMID:16082188

Further genes annotated to more specific terms (138):
- SLC8A1 (solute carrier family 8 member A1)
- CYGB (cytoglobin)
- MAPK8 (mitogen-activated protein kinase 8)
- GPR37L1 (G protein-coupled receptor 37 like 1)
- NOS3 (nitric oxide synthase 3)
- FOS (Fos proto-oncogene, AP-1 transcription factor subunit)
- TPM1 (tropomyosin 1)
- PEX2 (peroxisomal biogenesis factor 2)
- PRDX3 (peroxiredoxin 3)
- CFL1 (cofilin 1)
- UCP3 (uncoupling protein 3)
- HMOX1 (heme oxygenase 1)
- SETX (senataxin)
- CRYAB (crystallin alpha B)
- ADPRS (ADP-ribosylserine hydrolase)
- MIR34A (microRNA 34a)
- PRDX5 (peroxiredoxin 5)
- HBA1 (hemoglobin subunit alpha 1)
- MAP2K4 (mitogen-activated protein kinase kinase 4)
- UCP2 (uncoupling protein 2)
- CAMKK2 (calcium/calmodulin dependent protein kinase kinase 2)
- PDK2 (pyruvate dehydrogenase kinase 2)
- MT3 (metallothionein 3)
- LCN2 (lipocalin 2)
- AIFM1 (apoptosis inducing factor mitochondria associated 1)
- PRDX2 (peroxiredoxin 2)
- MMP3 (matrix metallopeptidase 3)
- TXN (thioredoxin)
- AGAP3 (ArfGAP with GTPase domain, ankyrin repeat and PH domain 3)
- MB (myoglobin)
- ROMO1 (reactive oxygen species modulator 1)
- TXNIP (thioredoxin interacting protein)
- MAPT (microtubule associated protein tau)
- RIPK1 (receptor interacting serine/threonine kinase 1)
- PEX5 (peroxisomal biogenesis factor 5)
- PDGFD (platelet derived growth factor D)
- TRPM2 (transient receptor potential cation channel subfamily M member 2)
- AREG (amphiregulin)
- BNIP3 (BCL2 interacting protein 3)
- UCP1 (uncoupling protein 1)
- PEX14 (peroxisomal biogenesis factor 14)
- FABP1 (fatty acid binding protein 1)
- MIR107 (microRNA 107)
- SIRT1 (sirtuin 1)
- PKD2 (polycystin 2, transient receptor potential cation channel)
- SRC (SRC proto-oncogene, non-receptor tyrosine kinase)
- CRYGD (crystallin gamma D)
- BAK1 (BCL2 antagonist/killer 1)
- MT-ND5 (mitochondrially encoded NADH dehydrogenase 5)
- GPX1 (glutathione peroxidase 1)
- AMBP (alpha-1-microglobulin/bikunin precursor)
- PEX12 (peroxisomal biogenesis factor 12)
- IL18RAP (interleukin 18 receptor accessory protein)
- KLF2 (KLF transcription factor 2)
- PDCD10 (programmed cell death 10)
- KLF4 (KLF transcription factor 4)
- CRK (CRK proto-oncogene, adaptor protein)
- CCS (copper chaperone for superoxide dismutase)
- ECT2 (epithelial cell transforming 2)
- CYP1B1 (cytochrome P450 family 1 subfamily B member 1)
- TNFAIP3 (TNF alpha induced protein 3)
- CASP3 (caspase 3)
- SOD3 (superoxide dismutase 3)
- MDM2 (MDM2 proto-oncogene)
- APOA4 (apolipoprotein A4)
- ERN1 (endoplasmic reticulum to nucleus signaling 1)
- NFE2L2 (NFE2 like bZIP transcription factor 2)
- ERCC6L2 (ERCC excision repair 6 like 2)
- MAP1LC3A (microtubule associated protein 1 light chain 3 alpha)
- PPEF2 (protein phosphatase with EF-hand domain 2)
- DUSP1 (dual specificity phosphatase 1)
- NPPA (natriuretic peptide A)
- EEF2 (eukaryotic translation elongation factor 2)
- PTPRK (protein tyrosine phosphatase receptor type K)
- TXNRD2 (thioredoxin reductase 2)
- SOD1 (superoxide dismutase 1)
- ABL1 (ABL proto-oncogene 1, non-receptor tyrosine kinase)
- RIPK3 (receptor interacting serine/threonine kinase 3)
- PDGFRA (platelet derived growth factor receptor alpha)
- SIRPA (signal regulatory protein alpha)
- BECN1 (beclin 1)
- PCNA (proliferating cell nuclear antigen)
- COL1A1 (collagen type I alpha 1 chain)
- CAPN2 (calpain 2)
- NQO1 (NAD(P)H quinone dehydrogenase 1)
- SCGB1A1 (secretoglobin family 1A member 1)
- TACR1 (tachykinin receptor 1)
- PARK7 (Parkinsonism associated deglycase)
- TOP2B (DNA topoisomerase II beta)
- MMP2 (matrix metallopeptidase 2)
- GPR37 (G protein-coupled receptor 37)
- MAPK13 (mitogen-activated protein kinase 13)
- PPIF (peptidylprolyl isomerase F)
- PLEKHA1 (pleckstrin homology domain containing A1)
- SOD2 (superoxide dismutase 2)
- AQP1 (aquaporin 1 (Colton blood group))
- MYB (MYB proto-oncogene, transcription factor)
- OSER1 (oxidative stress responsive serine rich 1)
- EDN1 (endothelin 1)
- ATP7A (ATPase copper transporting alpha)
- HBB (hemoglobin subunit beta)
- RELA (RELA proto-oncogene, NF-kB subunit)
- MIRLET7B (microRNA let-7b)
- FER (FER tyrosine kinase)
- MAP3K5 (mitogen-activated protein kinase kinase kinase 5)
- PEX13 (peroxisomal biogenesis factor 13)
- FYN (FYN proto-oncogene, Src family tyrosine kinase)
- IL18BP (interleukin 18 binding protein)
- IL6 (interleukin 6)
- ATM (ATM serine/threonine kinase)
- LRRK2 (leucine rich repeat kinase 2)
- OGG1 (8-oxoguanine DNA glycosylase)
- HDAC6 (histone deacetylase 6)
- PRKCD (protein kinase C delta)
- PPP5C (protein phosphatase 5 catalytic subunit)
- PRKAA1 (protein kinase AMP-activated catalytic subunit alpha 1)
- BTK (Bruton tyrosine kinase)
- RPS3 (ribosomal protein S3)
- MIR103A1 (microRNA 103a-1)
- ADAM9 (ADAM metallopeptidase domain 9)
- STK25 (serine/threonine kinase 25)
- RHOB (ras homolog family member B)
- PRDX1 (peroxiredoxin 1)
- MAPK7 (mitogen-activated protein kinase 7)
- NET1 (neuroepithelial cell transforming 1)
- ANKZF1 (ankyrin repeat and zinc finger peptidyl tRNA hydrolase 1)
- CBX8 (chromobox 8)
- HP (haptoglobin)
- CDK1 (cyclin dependent kinase 1)
- TET1 (tet methylcytosine dioxygenase 1)
- HSP90AA1 (heat shock protein 90 alpha family class A member 1)
- KCNA5 (potassium voltage-gated channel subfamily A member 5)
- ZNF580 (zinc finger protein 580)
- PEX10 (peroxisomal biogenesis factor 10)
- FXN (frataxin)
- TRPA1 (transient receptor potential cation channel subfamily A member 1)
- PXN (paxillin)
- MAPK9 (mitogen-activated protein kinase 9)
